Organism: Rattus norvegicus
Source: Gene Ontology annotations
Aspect: biological process
Evidence codes: IBA biological aspect of ancestor; IEP expression pattern; IMP mutant phenotype; ISO sequence orthology; NAS non-traceable author statement

Genes annotated directly (10):
- Aqp1 (aquaporin 1): involved in, IEP PMID:19776169; IBA
- Aqp2 (aquaporin 2): involved in, IEP PMID:19138132
- Hnmt (histamine N-methyltransferase): involved in, IEP PMID:2429527
- Nts (neurotensin): involved in, IEP PMID:8748964
- Pdpk1 (3-phosphoinositide dependent protein kinase-1): acts upstream of or within, ISO
- Pkn1 (protein kinase N1): acts upstream of or within, ISO
- Rac1 (Rac family small GTPase 1): acts upstream of or within, ISO
- Slc12a2 (solute carrier family 12 member 2): involved in, IMP PMID:15284343
- Slc6a18 (solute carrier family 6 member 18): involved in, IEP PMID:15056985; NAS PMID:7943364
- Sst (somatostatin): involved in, IEP PMID:18992283

Further genes annotated to more specific terms (37):
Errfi1, Akr1b1, Ninj1, Mir30b, Trpv4, Wnk3, Mir29b1, Akt1, Ybx3, Slc6a12, Oxsr1, Xrcc5, Mir7b, Mir204, Abcb1a, Rcsd1, Fxyd2, Fbp1, Mapk10, Xrcc6, Mir99a, Pck1, Mir137, Mir9-1, Mir9-2,
Mir9-3, Mir100, Wnk1, Mir29b2, Slc2a1, Mapk9, Epo, Arhgef2, Mir451a, Mir29b-3, Stk39, Slc12a1

GO term: hyperosmotic response
Any process that results in a change in state or activity of a cell or an organism (in terms of movement, secretion, enzyme production, gene expression, etc.) as a result of detection of, or exposure to, a hyperosmotic environment, i.e. an environment with a higher concentration of solutes than the organism or cell.
Identifier: GO:0006972
Synonyms: HOG response; hypertonic response; response to hypertonicity
Parent terms: is a response to osmotic stress
Child terms with annotated genes: hyperosmotic salinity response (23); cellular hyperosmotic response (37)
